Organism: Macaca mulatta
Source: Gene Ontology annotations
Aspect: cellular component
Evidence codes: IBA biological aspect of ancestor

Genes annotated directly (1):
- TRAPPC5 (trafficking protein particle complex subunit 5): part of, IBA

GO term: TRAPPI protein complex
A complex that tethers COPII vesicles at ER-Golgi intermediate compartment. Its role in this part of the vesicular transport may start at the ER exit sites. Binds to a component of the COPII coat. In yeast it includes the following subunits: Bet3 (as homodimer), Bet5, Trs20, Trs23, Trs31, Trs33 which are regarded as the core subunits of all TRAPP complexes in yeast.
Identifier: GO:1990070
Synonyms: TRAPP core complex
Parent terms: is a TRAPP complex; part of endoplasmic reticulum-Golgi intermediate compartment
